Organism: Homo sapiens
Source: miEAA, NPInter precursor

microRNAs (1):
hsa-mir-222

microRNA set: NONHSAG054085
